Gene set: Fluticasone Propionate
Species: Homo sapiens
Database: Harmonizome dataset DrugBank Drug Targets
Description: A trifluorinated corticosteroid that consits of 6alpha,9-difluoro-11beta,17alpha-dihydroxy-17beta-{[(fluoromethyl)sulfanyl]carbonyl}-16-methyl-3-oxoandrosta-1,4-diene bearing a propionyl substituent at position 17; has anti-inflammatory, anti-asthmatic and anti-allergic activity. (Chemical Entities of Biological Interest Ontology, CHEBI_31441)
Link: http://www.drugbank.ca/drugs/DB00588
Set type: drug
Association: protein-drug associations by manual literature curation
Measurement: association by literature curation

Genes (7):
- CYP3A5 (cytochrome P450 family 3 subfamily A member 5)
- CYP3A7 (cytochrome P450 family 3 subfamily A member 7)
- NR3C1 (nuclear receptor subfamily 3 group C member 1)
- NR3C2 (nuclear receptor subfamily 3 group C member 2)
- PGR (progesterone receptor)
- PLA2G4A (phospholipase A2 group IVA)
- SERPINA6 (serpin family A member 6)
